Organism: Homo sapiens
Source: Probes & Drugs

Targets (6):
- ALDH1A1 (aldehyde dehydrogenase 1 family member A1): biochemical pActivity 4.4
- CYP1A2 (cytochrome P450 family 1 subfamily A member 2): biochemical pActivity 4.85
- CYP2C19 (cytochrome P450 family 2 subfamily C member 19): biochemical pActivity 5.4
- CYP3A4 (cytochrome P450 family 3 subfamily A member 4): biochemical pActivity 4.95
- GAA (alpha glucosidase): biochemical pActivity 5.0
- MAPT (microtubule associated protein tau): biochemical pActivity 4.9

Compound: PD226036
